Compound: dexniguldipine
Species: Homo sapiens
Database: DrugCentral

Targets (11):
- ABCB1 (ATP binding cassette subfamily B member 1): pKi 7.432; transporter
- ADRA1B (adrenoceptor alpha 1B): pKi 7.25; gpcr
- ADRA2C (adrenoceptor alpha 2C): pKi 6.35; gpcr
- ADRA1A (adrenoceptor alpha 1A): pKi 10; gpcr
- CACNA1C (calcium voltage-gated channel subunit alpha1 C): blocker; mechanism of action; ion channel
- ADRA2A (adrenoceptor alpha 2A): pKi 6.05; gpcr
- CACNA1D (calcium voltage-gated channel subunit alpha1 D): blocker; mechanism of action; ion channel
- ADRA1D (adrenoceptor alpha 1D): pKi 6.77; gpcr
- ADRA2B (adrenoceptor alpha 2B): pKi 6.18; gpcr
- CACNA1H (calcium voltage-gated channel subunit alpha1 H): pKi 5.824; ion channel
- ADORA3 (adenosine A3 receptor): pKi 5.72; gpcr
